Organism: Mus musculus
Source: miEAA, GO Annotations indirect mature

microRNAs (39):
mmu-miR-466j mmu-miR-3086-3p mmu-miR-466n-5p mmu-miR-669a-3-3p mmu-miR-466h-5p mmu-miR-344d-3p mmu-miR-669a-3p mmu-miR-532-3p mmu-miR-1198-5p mmu-miR-590-3p mmu-miR-1187 mmu-miR-129-2-3p mmu-miR-466l-5p mmu-miR-466p-5p mmu-miR-3971 mmu-miR-511-3p mmu-miR-5098 mmu-miR-124-3p mmu-miR-19b-3p mmu-miR-344e-3p mmu-miR-17-5p mmu-miR-466e-5p mmu-miR-132-3p mmu-miR-466k mmu-miR-335-5p
mmu-miR-669o-3p mmu-miR-19a-3p mmu-miR-466m-5p mmu-miR-20a-5p mmu-miR-466d-5p mmu-miR-26a-5p mmu-miR-3071-5p mmu-miR-466a-5p mmu-miR-410-3p mmu-miR-673-3p mmu-miR-129-1-3p mmu-miR-669m-5p mmu-miR-335-3p mmu-miR-466i-5p

microRNA set: lysine N-acetyltransferase activity, acting on acetyl phosphate as donor (GO:0004468)
